# R. norvegicus

Organism: Rattus norvegicus
Source: miEAA, MirGeneDB node locus precursor

microRNAs (35):
- rno-mir-190a-1
- rno-mir-190a-2
- rno-mir-196b-1
- rno-mir-196b-2
- rno-mir-295-1
- rno-mir-295-2
- rno-mir-29b-2
- rno-mir-29b-3
- rno-mir-29c-1
- rno-mir-29c-2
- rno-mir-322-1
- rno-mir-322-2
- rno-mir-340-1
- rno-mir-340-2
- rno-mir-350-1
- rno-mir-350-2
- rno-mir-351-1
- rno-mir-351-2
- rno-mir-3551
- rno-mir-3558
- rno-mir-3559
- rno-mir-3580
- rno-mir-3593
- rno-mir-450a
- rno-mir-450b-1
- rno-mir-450b-2
- rno-mir-503-1
- rno-mir-503-2
- rno-mir-542-1
- rno-mir-542-2
- rno-mir-542-3
- rno-mir-598-1
- rno-mir-598-2
- rno-mir-6324
- rno-mir-6329
